# NONHSAG055591

Organism: Homo sapiens
Source: miEAA, NPInter mature

microRNAs (3):
hsa-miR-221-3p hsa-miR-335-3p hsa-miR-6835-3p
